GO term: regulation of cardiac muscle contraction by calcium ion signaling
Species: Mus musculus
Database: Gene Ontology annotations
Description: Any process that modulates the frequency, rate or extent of cardiac muscle contraction by changing the calcium ion signals that trigger contraction.
Identifier: GO:0010882
Synonyms: regulation of cardiac muscle contraction by calcium ion signalling
Parent terms: is a calcium-mediated signaling; is a regulation of cardiac muscle contraction
Child terms with annotated genes: regulation of cardiac muscle contraction by regulation of the release of sequestered calcium ion (16)
Aspect: biological process
Evidence codes: IBA biological aspect of ancestor; IEA electronic annotation; IMP mutant phenotype; ISO sequence orthology

Genes annotated directly (8):
- Ank2 (ankyrin 2, brain): involved in, IMP PMID:12571597; ISO
- Atp1b1 (ATPase, Na+/K+ transporting, beta 1 polypeptide): involved in, IMP PMID:19683723
- Atp2a2 (ATPase, Ca++ transporting, cardiac muscle, slow twitch 2): involved in, IBA; ISO
- Hdac4 (histone deacetylase 4): acts upstream of or within, IMP (regulates cardiac muscle contraction) PMID:18250163
- Rrad (Ras-related associated with diabetes): involved in, IMP PMID:36424916
- Ryr2 (ryanodine receptor 2, cardiac): involved in, IEA; ISO
- Slc9a1 (solute carrier family 9 (sodium/hydrogen exchanger), member 1): involved in, IEA; ISO
- Tnni3 (troponin I, cardiac 3): involved in, IEA; ISO

Further genes annotated to more specific terms (14):
Casq2, Fkbp1b, Dmd, Calm3, Cacna1c, Gsto1, Gstm7, Tmem38b, Slc8a1, Fkbp1a, Calm2, Pln, Calm1, Tmem38a
